GO term: vasculogenesis involved in coronary vascular morphogenesis
Species: Sus scrofa
Database: Gene Ontology annotations
Description: The differentiation of endothelial cells from progenitor cells that contributes to blood vessel development in the heart, and the de novo formation of blood vessels and tubes.
Identifier: GO:0060979
Synonyms: coronary vasculogenesis; vasculogenesis involved in coronary blood vessel morphogenesis
Parent terms: is a vasculogenesis; part of coronary vasculature morphogenesis
Aspect: biological process
Evidence codes: IEA electronic annotation

Genes annotated directly (2):
- NOTCH1 (notch receptor 1): involved in, IEA
- SPRED1 (sprouty related EVH1 domain containing 1): involved in, IEA
